Disease: tuberous sclerosis 2
Species: Drosophila melanogaster
Database: Alliance of Genome Resources disease annotations
Description: A tuberous sclerosis that is characterized by hamartomas in multiple organ systems and has material basis in autosomal dominant inheritance of heterozygous mutation in the TSC2 gene, which encodes tuberin, on chromosome 16p13.
Identifier: DOID:0080325
Synonyms: TSC2
Parent terms: is a tuberous sclerosis
Evidence codes: IEA electronic annotation

Associated genes (1):
- gig (gigas): implicated, CEA (gig<192>) PMID:11348591 | implicated via orthology, IEA based on TSC2 (Hsa), tsc2 (Dre)
